# glycogen metabolic process

Organism: Sus scrofa
Source: Gene Ontology annotations
Aspect: biological process
Evidence codes: IBA biological aspect of ancestor; IEA electronic annotation

The chemical reactions and pathways involving glycogen, a polydisperse, highly branched glucan composed of chains of D-glucose residues in alpha-(1->4) glycosidic linkage, joined together by alpha-(1->6) glycosidic linkages.

Genes annotated directly (2):
- PHKG2 (phosphorylase kinase catalytic subunit gamma 2): involved in, IEA; IBA
- UGP2 (UDP-glucose pyrophosphorylase 2): involved in, IBA

Genes annotated directly: involved in, IEA (7):
PHKB, EPM2A, PHKA2, PPP1R3C, PHKA1, PYGL, PHKG1

Further genes annotated to more specific terms (18):
ACADM, AGL, ATG2A, ATG2B, ATG3, GAA, GBE1, GYG1, GYG2, GYS1, GYS2, NR1D1, PGM2, PYGB, RB1CC1, STBD1, WDR45, WIPI1

Identifier: GO:0005977
Synonyms: glycogen metabolism
Parent terms: is a energy reserve metabolic process; is a glucan metabolic process
Child terms with annotated genes: glycogen biosynthetic process (12); glycogen catabolic process (16)
